# ZNF138 (zinc finger protein 138)

Organism: Homo sapiens
Source: ChEA3 tissue library, innate immunity
Content: genes co-expressed with the factor in samples of this tissue

Co-expressed genes (300):
PABPC1P1 CH17-125A10.1 ZNF616 DSCAML1 HHIPL1 CADPS2 IGLV3-1 C9orf43 IGLV3-12 CTB-2L9.1 HMGN1P8 KIF4CP RP11-652G5.2 TEX13D RP11-59H7.1 RP11-348M3.6 RP11-552J9.1 OR4K2 XTBD1P2 CTD-3093B17.2 MTCO1P56 PRSS2 RP11-73M18.11 RP11-804F13.2 AC013470.8
RPL17P37 CTC-505O3.1 AGGF1P10 RP3-455H14.1 RP11-363I22.3 RP11-640N20.1 RP11-451O13.1 EEF1AKMT2 BCL6B PGM5P4 HNF1B RTTN CABP5 PRDM12 RP11-266L9.3 MTMR8 RP11-755J8.1 PCDHGC5 RP11-289I10.2 SLC25A42 ZNF382 BEND3P1 EGF RP11-212P7.1 UBE2D3P2
FAM194C RP11-401N16.2 MMS19 DMRTC2 PALB2 AL356289.1 TRIM62 RP11-38C17.1 RPL13AP23 RP11-175P13.3 PRSS1 SLC6A16 RP11-114F3.2 POM121L1P MRPS21P9 EEF1B2P1 WDR5B APOM LIN9 KRT42P RP11-345J4.6 MAST3 UBA52P7 RP11-98J23.1 RP11-333E13.2
RP11-727F15.14 PCDHGB2 CYP3A7 RP11-192C21.1 IGHV3-74 GYPE SULT2B1 GPR75 PRAMENP DOC2GP PRSS55 ADCY10 KRT18P41 RP3-472M2.2 CTA-276O3.4 IGHJ6 BMS1P7 RP11-167N24.3 AC005300.5 DNAJB7 ZSCAN22 MKX STPG2 ADAMTSL2 SPDYE9
DUX4L19 RP11-6B6.3 RPL30P14 RP11-1012A1.4 C16orf82 IGSF9B PMP2 HNRNPA1P3 KLHL11 WDR70 TBC1D27P COL4A4 LBHD1 SPDYE11 EXOC2 ECT2L ZNF570 H1-12P CREB1 DUX4 SMIM15 TARS2 IGLC5 AC092106.1 G6PC2
KCNQ5 NEURL1 JPH3 RP11-791G16.2 VWA2 CHIAP2 PIGO SLC47A2 MPIG6B POMT1 RADX NCBP1 RP11-255H23.2 PFN4 ANGPTL1 CCDC13 TERF1 RP11-701H24.9 HMGN1P10 SULT1C5P RP11-613M5.2 AC006987.4 KRABD5 ZBTB14 PRUNE1
AC005086.1 TMEM232 TFCP2 FADS6 SLC35E2A FAAHP1 MAPKAPK5 UBR7 RGS22 EGFL6 ITSN2 RPS18P12 RPL7AP26 ACBD6 MGAT4EP UBE2Q2P2 ASB15 LMBR1 FUT6 EFHD1 ZCWPW2 SMYD5 GJD4 PCDHB9 CCDC28A-AS1
SOX5 MTRNR2L5 IGLC1 RP11-102M11.1 TBC1D5 GYPA KIZ FOXO1 VPS13B SLC25A38 MED15P9 RBM4B ANKZF1 DUSP8P5 TP53I11 TDP1 ESCO1 SPATA2P1 MED21 RP11-1023L17.1 RP3-449O17.1 TTN TMPRSS7 ANAPC5 COL9A1
ADCY10P1 KYAT1 DDX20 NOL10 DOP1A USP21 RBM45 MRPS14 HYLS1 RD3 RP11-778D9.4 ADAMTSL5 PBOV1 BBS12 AIPL1 MRPL53P1 IGDCC3 LAS1L ZNF107 CTD-3138B18.4 WFDC12 GLUD1P3 DHX9 THBS3 ACYP1
MAP4K1 FBXO2 KLHDC1 FAM162A CCNT1 AC019109.1 CCDC148 APOBEC3C PCSK2 PTPRVP RP1-223H12.5 MEF2C RP11-175B9.3 RPS20P22 DLX6 UBR1 PRPF6 DNAH12 TPTE2P1 ZNF157 IKZF2 LRRC56 NKAIN3 IGHVII-23-1 RNF123
ZNF280D PIK3C2A ZNF48 KBTBD12 RP11-345P4.6 BICDL2 CCDC22 AGGF1P8 PPP1R3E CTSLP2 FBXO8 WDR36 CCDC120 AKAP10 HRG FCRL1 CUZD1 PRR3 IQCC BHMT2 CSNK1A1P1 KLHL3 HIF1AN RP11-310N16.1 HID1
CD300LD ZNF574 GPR4 DUSP12 DDHD2 FLT4 PATE4 ZNF549 NUDT7 RP11-96O20.4 OR2C3 CRCP ORMDL3 PTCH1 BRCC3 OARD1 CTD-2574D22.6 PPIL6 PALMD SULT2A1 MS4A10 RP6-218J18.2 TIAM2 HP1BP3 DHRS1
